# MYBL1 (MYB proto-oncogene like 1)

Organism: Homo sapiens
Source: TFLink, small-scale evidence

Targets (7):
- BCL2 (BCL2 apoptosis regulator): inferred by curator [TRED]; PMID 17202159
- CD34 (CD34 molecule): inferred by curator [TRED]; PMID 17202159
- CLN5 (CLN5 lysosomal BMP synthase): inferred by curator [TRED]; PMID 17202159
- DHRS2 (dehydrogenase/reductase 2): inferred by curator [TRED, TRRUST]; PMID 17202159, 15105423, 29087512
- MTSS1 (MTSS I-BAR domain containing 1): inferred by curator [TRED]; PMID 17202159
- NUCLEOLIN (nucleolin multifunctional protein): inferred by curator [TRED, TRRUST]; PMID 17202159, 29087512, 10660576
- TSC22D3 (TSC22 domain family member 3): inferred by curator [TRED]; PMID 17202159
